Organism: Homo sapiens
Source: miEAA, NPInter mature

microRNAs (48):
hsa-miR-103a-2-5p hsa-miR-107 hsa-miR-1248 hsa-miR-1252-5p hsa-miR-1264 hsa-miR-1278 hsa-miR-1305 hsa-miR-182-3p hsa-miR-198 hsa-miR-20a-3p hsa-miR-20b-3p hsa-miR-210-3p hsa-miR-218-1-3p hsa-miR-218-2-3p hsa-miR-3065-3p hsa-miR-3122 hsa-miR-3128 hsa-miR-3148 hsa-miR-3180-3p hsa-miR-3199 hsa-miR-335-3p hsa-miR-338-3p hsa-miR-33a-3p hsa-miR-33b-3p hsa-miR-361-3p
hsa-miR-365a-3p hsa-miR-421 hsa-miR-4255 hsa-miR-4272 hsa-miR-4288 hsa-miR-4291 hsa-miR-4310 hsa-miR-495-3p hsa-miR-505-3p hsa-miR-520d-3p hsa-miR-524-3p hsa-miR-548a-3p hsa-miR-548x-3p hsa-miR-576-3p hsa-miR-582-3p hsa-miR-584-5p hsa-miR-632 hsa-miR-659-3p hsa-miR-7-1-3p hsa-miR-7-2-3p hsa-miR-711 hsa-miR-769-3p hsa-miR-802

microRNA set: TTC13
